# Gastrostomy tube feeding in infancy

Organism: Homo sapiens
Source: Human Phenotype Ontology gene annotations

Feeding problem necessitating gastrostomy tube feeding.

Genes with this phenotype in their diseases (126):
- COG5 (component of oligomeric golgi complex 5): COG5-CDG (ORPHA:263487, occasional)
- TRAPPC12 (trafficking protein particle complex subunit 12): Early-onset progressive encephalopathy-hearing loss-pons hypoplasia-brain atrophy syndrome (ORPHA:500144, frequent)
- SIX3 (SIX homeobox 3): Midline interhemispheric variant of holoprosencephaly (ORPHA:93926, occasional); Lobar holoprosencephaly (ORPHA:93924, occasional); Alobar holoprosencephaly (ORPHA:93925, occasional); 2 more
- BORCS8 (BLOC-1 related complex subunit 8): neurodegeneration, infantile-onset, with optic atrophy and brain abnormalities (OMIM:620987, 2/2)
- PTPN23 (protein tyrosine phosphatase non-receptor type 23): neurodevelopmental disorder and structural brain anomalies with or without seizures and spasticity (OMIM:618890, 1/1)
- AFG2A (AAA ATPase AFG2A): Microcephaly-intellectual disability-sensorineural hearing loss-epilepsy-abnormal muscle tone syndrome (ORPHA:457351, very rare)
- GLI2 (GLI family zinc finger 2): Midline interhemispheric variant of holoprosencephaly (ORPHA:93926, occasional); Lobar holoprosencephaly (ORPHA:93924, occasional); Alobar holoprosencephaly (ORPHA:93925, occasional); 2 more
- SPG11 (SPG11 vesicle trafficking associated, spatacsin): Juvenile amyotrophic lateral sclerosis (ORPHA:300605, occasional)
- RALGAPA1 (Ral GTPase activating protein catalytic subunit alpha 1): neurodevelopmental disorder with hypotonia, neonatal respiratory insufficiency, and thermodysregulation (OMIM:618797, 4/4)
- SCN3A (sodium voltage-gated channel alpha subunit 3): developmental and epileptic encephalopathy, 62 (OMIM:617938, 1/6)
- DISP1 (dispatched RND transporter family member 1): Midline interhemispheric variant of holoprosencephaly (ORPHA:93926, occasional); Lobar holoprosencephaly (ORPHA:93924, occasional); Alobar holoprosencephaly (ORPHA:93925, occasional); 2 more
- SHH (sonic hedgehog signaling molecule): Midline interhemispheric variant of holoprosencephaly (ORPHA:93926, occasional); Lobar holoprosencephaly (ORPHA:93924, occasional); Alobar holoprosencephaly (ORPHA:93925, occasional); 2 more
- ACTA1 (actin alpha 1, skeletal muscle): congenital myopathy 2c, severe infantile, autosomal dominant (OMIM:620278, 1/3)
- AFF4 (ALF transcription elongation factor 4): Cognitive impairment-coarse facies-heart defects-obesity-pulmonary involvement-short stature-skeletal dysplasia syndrome (ORPHA:444077, frequent)
- TSEN15 (tRNA splicing endonuclease subunit 15): Pontocerebellar hypoplasia type 2 (ORPHA:2524, occasional)
- PGAP3 (post-GPI attachment to proteins phospholipase 3): Hyperphosphatasia-intellectual disability syndrome (ORPHA:247262, occasional)
- COL7A1 (collagen type VII alpha 1 chain): Autosomal recessive generalized dystrophic epidermolysis bullosa, intermediate form (ORPHA:89842, occasional)
- KLHL40 (kelch like family member 40): nemaline myopathy 8 (OMIM:615348, 13/24)
- DCHS1 (dachsous cadherin-related 1): Cerebrofacioarticular syndrome (ORPHA:314679, frequent)
- MEG3 (maternally expressed 3): Kagami-Ogata syndrome due to paternal uniparental disomy of chromosome 14 (ORPHA:96334, occasional)
- RBSN (rabenosyn, RAB effector): congenital myelofibrosis with anemia, neutropenia, developmental delay, and ocular abnormalities (OMIM:620939, 3/3)
- FDFT1 (farnesyl-diphosphate farnesyltransferase 1): squalene synthase deficiency (OMIM:618156, 3/3)
- SPTBN4 (spectrin beta, non-erythrocytic 4): neurodevelopmental disorder with hypotonia, neuropathy, and deafness (OMIM:617519, 4/5)
- PGAP1 (post-GPI attachment to proteins inositol deacylase 1): intellectual disability, autosomal recessive 42 (OMIM:615802, 1/1)
- SPOP (speckle type BTB/POZ protein): neurodevelopmental disorder with microcephaly and dysmorphic facies (OMIM:618828, 1/2)
- MTRFR (mitochondrial translation release factor in rescue): Combined oxidative phosphorylation defect type 7 (ORPHA:254930, occasional)
- IKZF2 (IKAROS family zinc finger 2): ICHAD syndrome (OMIM:621234, 1/1)
- SPOUT1 (SPOUT domain containing methyltransferase 1): neurodevelopmental disorder with poor growth, seizures, and brain abnormalities (OMIM:621154, 2/2)
- C2CD3 (C2 domain containing 3 centriole elongation regulator): Orofaciodigital syndrome type 14 (ORPHA:434179, frequent)
- SEPSECS (Sep (O-phosphoserine) tRNA:Sec (selenocysteine) tRNA synthase): Pontocerebellar hypoplasia type 2 (ORPHA:2524, occasional)
- PLCH1 (phospholipase C eta 1): Alobar holoprosencephaly (ORPHA:93925, occasional)
- SPTLC1 (serine palmitoyltransferase long chain base subunit 1): Juvenile amyotrophic lateral sclerosis (ORPHA:300605, occasional)
- MYO1H (myosin IH): central hypoventilation syndrome, congenital, 2, and autonomic dysfunction (OMIM:619482, 3/3)
- PIGW (phosphatidylinositol glycan anchor biosynthesis class W): Hyperphosphatasia-intellectual disability syndrome (ORPHA:247262, occasional)
- CRIPTO (cripto, EGF-CFC family member): Midline interhemispheric variant of holoprosencephaly (ORPHA:93926, occasional); Lobar holoprosencephaly (ORPHA:93924, occasional); Alobar holoprosencephaly (ORPHA:93925, occasional); 2 more
- YY1 (YY1 transcription factor): Gabriele-de Vries syndrome (ORPHA:506358, frequent)
- SON (SON DNA and RNA binding protein): ZTTK syndrome (ORPHA:500150, occasional)
- FDXR (ferredoxin reductase): multiple mitochondrial dysfunctions syndrome 9B (OMIM:620887, 3/3)
- NRCAM (neuronal cell adhesion molecule): neurodevelopmental disorder with neuromuscular and skeletal abnormalities (OMIM:619833, 2/9)
- KRAS (KRas proto-oncogene, GTPase): cardiofaciocutaneous syndrome 1 (OMIM:115150, 10/17)
- ERLIN1 (ER lipid raft associated 1): Juvenile amyotrophic lateral sclerosis (ORPHA:300605, occasional)
- WDR26 (WD repeat domain 26): Intellectual disability-seizures-abnormal gait-facial dysmorphism syndrome (ORPHA:513456, occasional)
- WSB2 (WD repeat and SOCS box containing 2): Luo-Agrawal neurodevelopmental syndrome (OMIM:621552, 2/2)
- PIGU (phosphatidylinositol glycan anchor biosynthesis class U): glycosylphosphatidylinositol biosynthesis defect 21 (OMIM:618590, 2/5)
- MGAT2 (alpha-1,6-mannosyl-glycoprotein 2-beta-N-acetylglucosaminyltransferase): MGAT2-CDG (ORPHA:79329, occasional)
- POLR1A (RNA polymerase I subunit A): acrofacial dysostosis Cincinnati type (OMIM:616462, 2/2)
- MECP2 (methyl-CpG binding protein 2): MECP2-related severe neonatal encephalopathy (ORPHA:209370, frequent)
- FUS (FUS DNA/RNA binding protein): Juvenile amyotrophic lateral sclerosis (ORPHA:300605, occasional)
- RNF13 (ring finger protein 13): RNF13-related severe early-onset epileptic encephalopathy (ORPHA:544503, frequent)
- PNPT1 (polyribonucleotide nucleotidyltransferase 1): Combined oxidative phosphorylation defect type 13 (ORPHA:319514, occasional)
- PRPS1 (phosphoribosyl pyrophosphate synthetase 1): X-linked intellectual disability-limb spasticity-retinal dystrophy-arginine vasopressin deficiency (ORPHA:423479, frequent)
- ZIC2 (Zic family zinc finger 2): Midline interhemispheric variant of holoprosencephaly (ORPHA:93926, occasional); Lobar holoprosencephaly (ORPHA:93924, occasional); Alobar holoprosencephaly (ORPHA:93925, occasional); 2 more
- PGAP2 (post-GPI attachment to proteins 2): Hyperphosphatasia-intellectual disability syndrome (ORPHA:247262, occasional)
- BRAF (B-Raf proto-oncogene, serine/threonine kinase): cardiofaciocutaneous syndrome 1 (OMIM:115150, 10/17)
- TRIP4 (thyroid hormone receptor interactor 4): Congenital muscular dystrophy-respiratory failure-skin abnormalities-joint hyperlaxity syndrome (ORPHA:486815, frequent)
- ALG12 (ALG12 alpha-1,6-mannosyltransferase): ALG12-CDG (ORPHA:79324, occasional)
- RNU2-2 (RNA, U2 small nuclear 2): developmental and epileptic encephalopathy 119 (OMIM:621304, 4/4)
- STAG2 (STAG2 cohesin complex component): Alobar holoprosencephaly (ORPHA:93925, occasional); Semilobar holoprosencephaly (ORPHA:220386, occasional)
- GNE (glucosamine (UDP-N-acetyl)-2-epimerase/N-acetylmannosamine kinase): Juvenile amyotrophic lateral sclerosis (ORPHA:300605, occasional)
- FAT4 (FAT atypical cadherin 4): Cerebrofacioarticular syndrome (ORPHA:314679, frequent)
- NODAL (nodal growth differentiation factor): Midline interhemispheric variant of holoprosencephaly (ORPHA:93926, occasional); Lobar holoprosencephaly (ORPHA:93924, occasional); Alobar holoprosencephaly (ORPHA:93925, occasional); 2 more
- FGFR1 (fibroblast growth factor receptor 1): Lobar holoprosencephaly (ORPHA:93924, occasional); Semilobar holoprosencephaly (ORPHA:220386, occasional)
- KRT5 (keratin 5): Autosomal dominant generalized epidermolysis bullosa simplex, severe form (ORPHA:79396, frequent)
- SPTLC2 (serine palmitoyltransferase long chain base subunit 2): Juvenile amyotrophic lateral sclerosis (ORPHA:300605, occasional)
- DPM1 (dolichyl-phosphate mannosyltransferase subunit 1, catalytic): DPM1-CDG (ORPHA:79322, occasional)
- DALRD3 (DALR anticodon binding domain containing 3): developmental and epileptic encephalopathy, 86 (OMIM:618910, 1/2)
- CDON (cell adhesion associated, oncogene regulated): Midline interhemispheric variant of holoprosencephaly (ORPHA:93926, occasional); Lobar holoprosencephaly (ORPHA:93924, occasional); Alobar holoprosencephaly (ORPHA:93925, occasional); 2 more
- EPG5 (ectopic P-granules 5 autophagy tethering factor): neurodevelopmental disorder with parkinsonism or other movement abnormalities (OMIM:621506, 15/15)
- PSAT1 (phosphoserine aminotransferase 1): Phosphoserine aminotransferase deficiency, infantile/juvenile form (ORPHA:284417, occasional)
- PIGY (phosphatidylinositol glycan anchor biosynthesis class Y): Hyperphosphatasia-intellectual disability syndrome (ORPHA:247262, occasional)
- LRPPRC (leucine rich pentatricopeptide repeat containing): Congenital lactic acidosis, Saguenay-Lac-Saint-Jean type (ORPHA:70472, occasional)
- SLC1A4 (solute carrier family 1 member 4): Spastic tetraplegia-thin corpus callosum-progressive postnatal microcephaly syndrome (ORPHA:447997, occasional)
- TBCK (TBC1 domain containing kinase): hypotonia, infantile, with psychomotor retardation and characteristic facies 3 (OMIM:616900, 5/5)
- ADNP (activity dependent neuroprotector homeobox): Helsmoortel-Van der Aa syndrome (ORPHA:404448, occasional)
- SORD (sorbitol dehydrogenase): Juvenile amyotrophic lateral sclerosis (ORPHA:300605, occasional)
- FGF4 (fibroblast growth factor 4): Short-Rib Thoracic Dysplasia 22 without Polydactyly (OMIM:621260, 1/1)
- SIGMAR1 (sigma receptor chaperone 1): Juvenile amyotrophic lateral sclerosis (ORPHA:300605, occasional)
- TRIO (trio Rho guanine nucleotide exchange factor): Micrognathia-recurrent infections-behavioral abnormalities-mild intellectual disability syndrome (ORPHA:476126, occasional)
- GAS1 (growth arrest specific 1): Midline interhemispheric variant of holoprosencephaly (ORPHA:93926, occasional); Lobar holoprosencephaly (ORPHA:93924, occasional); Alobar holoprosencephaly (ORPHA:93925, occasional); 2 more
- TCEAL1 (transcription elongation factor A like 1): neurodevelopmental disorder with gait disturbance, dysmorphic facies, and behavioral abnormalities, X-linked (OMIM:301094, 1/7)
- RTL1 (retrotransposon Gag like 1): Kagami-Ogata syndrome due to paternal uniparental disomy of chromosome 14 (ORPHA:96334, occasional)
- SYNE1 (spectrin repeat containing nuclear envelope protein 1): Autosomal recessive myogenic arthrogryposis multiplex congenita (ORPHA:319332, occasional); Juvenile amyotrophic lateral sclerosis (ORPHA:300605, occasional)
- MAP2K1 (mitogen-activated protein kinase kinase 1): cardiofaciocutaneous syndrome 1 (OMIM:115150, 10/17)
- PIGV (phosphatidylinositol glycan anchor biosynthesis class V): Hyperphosphatasia-intellectual disability syndrome (ORPHA:247262, occasional)
- DLL1 (delta like canonical Notch ligand 1): Midline interhemispheric variant of holoprosencephaly (ORPHA:93926, occasional); Lobar holoprosencephaly (ORPHA:93924, occasional); Alobar holoprosencephaly (ORPHA:93925, occasional); 2 more
- COL2A1 (collagen type II alpha 1 chain): Spondylometaphyseal dysplasia, Schmidt type (ORPHA:93316, occasional)
- UBTF (upstream binding transcription factor): Childhood-onset motor and cognitive regression syndrome with extrapyramidal movement disorder (ORPHA:500180, occasional)
- PPP2R1A (protein phosphatase 2 scaffold subunit Aalpha): Houge-Janssens syndrome type 2 (ORPHA:457284, occasional)
- ATP13A2 (ATPase cation transporting 13A2): Juvenile amyotrophic lateral sclerosis (ORPHA:300605, occasional)
- ITCH (itchy E3 ubiquitin protein ligase): syndromic multisystem autoimmune disease due to ITCH deficiency (OMIM:613385, 6/10); Syndromic multisystem autoimmune disease due to Itch deficiency (ORPHA:228426, frequent)
- SLC5A6 (solute carrier family 5 member 6): neurodegeneration, infantile-onset, biotin-responsive (OMIM:618973, 1/1)
- PIGL (phosphatidylinositol glycan anchor biosynthesis class L): Hyperphosphatasia-intellectual disability syndrome (ORPHA:247262, occasional)
- DOT1L (DOT1 like histone lysine methyltransferase): Nil-Deshwar neurodevelopmental syndrome (OMIM:621265, 2/2)
- SETBP1 (SET binding protein 1): Schinzel-Giedion syndrome (ORPHA:798, very rare)
- CLN8 (CLN8 transmembrane ER and ERGIC protein): Northern epilepsy (ORPHA:1947, occasional)
- TSEN54 (tRNA splicing endonuclease subunit 54): Pontocerebellar hypoplasia type 2 (ORPHA:2524, occasional)
- SCN1A (sodium voltage-gated channel alpha subunit 1): developmental and epileptic encephalopathy 6B (OMIM:619317, 9/9)
- DNM1L (dynamin 1L): DNM1L-related encephalopathy due to mitochondrial and peroxisomal fission defect (ORPHA:330050, occasional); encephalopathy, lethal, due to defective mitochondrial peroxisomal fission 1 (OMIM:614388, 1/1)
- GNPTAB (N-acetylglucosamine-1-phosphate transferase subunits alpha and beta): Mucolipidosis type II (ORPHA:576, very rare)
- TOR1A (torsin family 1 member A): arthrogryposis multiplex congenita 5 (OMIM:618947, 1/1)
- MAP2K2 (mitogen-activated protein kinase kinase 2): cardiofaciocutaneous syndrome 1 (OMIM:115150, 10/17)
- PDHA1 (pyruvate dehydrogenase E1 subunit alpha 1): Pyruvate dehydrogenase E1-alpha deficiency (ORPHA:79243, occasional)
- TSEN2 (tRNA splicing endonuclease subunit 2): Pontocerebellar hypoplasia type 2 (ORPHA:2524, occasional)
- PTCH1 (patched 1): Midline interhemispheric variant of holoprosencephaly (ORPHA:93926, occasional); Lobar holoprosencephaly (ORPHA:93924, occasional); Alobar holoprosencephaly (ORPHA:93925, occasional); 2 more
- DLK1 (delta like non-canonical Notch ligand 1): Kagami-Ogata syndrome due to paternal uniparental disomy of chromosome 14 (ORPHA:96334, occasional)
- FOXH1 (forkhead box H1): Midline interhemispheric variant of holoprosencephaly (ORPHA:93926, occasional); Lobar holoprosencephaly (ORPHA:93924, occasional); Alobar holoprosencephaly (ORPHA:93925, occasional); 2 more
- CDKL5 (cyclin dependent kinase like 5): CDKL5-deficiency disorder (ORPHA:505652, frequent)
- TRMT2B (tRNA methyltransferase 2B): Juvenile amyotrophic lateral sclerosis (ORPHA:300605, occasional)
- PIGO (phosphatidylinositol glycan anchor biosynthesis class O): Hyperphosphatasia-intellectual disability syndrome (ORPHA:247262, occasional)
- SMC1A (structural maintenance of chromosomes 1A): Semilobar holoprosencephaly (ORPHA:220386, occasional)
- ASPA (aspartoacylase): Severe Canavan disease (ORPHA:314911, very rare)
- CLCN6 (Cl-/H+ antiporter 6): neuronal ceroid lipofuscinosis 15 (OMIM:619173, 3/3)
- FGF8 (fibroblast growth factor 8): Midline interhemispheric variant of holoprosencephaly (ORPHA:93926, occasional); Lobar holoprosencephaly (ORPHA:93924, occasional); Alobar holoprosencephaly (ORPHA:93925, occasional); 2 more
- KRT14 (keratin 14): Autosomal dominant generalized epidermolysis bullosa simplex, severe form (ORPHA:79396, frequent)
- ALS2 (alsin Rho guanine nucleotide exchange factor ALS2): Juvenile amyotrophic lateral sclerosis (ORPHA:300605, occasional)
- UBQLN2 (ubiquilin 2): Juvenile amyotrophic lateral sclerosis (ORPHA:300605, occasional)
- DHRSX (dehydrogenase/reductase X-linked): congenital disorder of glycosylation, type 1DD (OMIM:301133, 4/4)
- LONP1 (lon peptidase 1, mitochondrial): Pyruvate dehydrogenase E1-alpha deficiency (ORPHA:79243, occasional)
- TARDBP (TAR DNA binding protein): Juvenile amyotrophic lateral sclerosis (ORPHA:300605, occasional)
- STIL (STIL centriolar assembly protein): Midline interhemispheric variant of holoprosencephaly (ORPHA:93926, occasional); Lobar holoprosencephaly (ORPHA:93924, occasional); Alobar holoprosencephaly (ORPHA:93925, occasional); 2 more
- BLM (BLM RecQ like helicase): Bloom syndrome (ORPHA:125, occasional)
- UGDH (UDP-glucose 6-dehydrogenase): developmental and epileptic encephalopathy, 84 (OMIM:618792, 12/30)
- CAMLG (calcium modulating ligand): congenital disorder of glycosylation, type IIz (OMIM:620201, 1/1)
- TSEN34 (tRNA splicing endonuclease subunit 34): Pontocerebellar hypoplasia type 2 (ORPHA:2524, occasional)
- TGIF1 (TGFB induced factor homeobox 1): Midline interhemispheric variant of holoprosencephaly (ORPHA:93926, occasional); Lobar holoprosencephaly (ORPHA:93924, occasional); Alobar holoprosencephaly (ORPHA:93925, occasional); 2 more
- DEGS1 (delta 4-desaturase, sphingolipid 1): leukodystrophy, hypomyelinating, 18 (OMIM:618404, 8/19)

Genes in whose patients this phenotype was looked for and not seen (1):
- WDR83OS (WD repeat domain 83 opposite strand): neurodevelopmental disorder with variable familial hypercholanemia (OMIM:621016, 0/4)

Identifier: HP:0011471
Parent terms: is a Feeding difficulties in infancy; is a Tube feeding
